Gene list: PMC3712200-584604.f1.pdf-35-STRADB STRADB
Species: Homo sapiens
Database: Enrichr library Rummagene kinases
Study: PMC3712200
Set type: gene sets mined from supplementary tables of open-access papers
Resource: https://rummagene.com/

Genes (68):
NUDT7, HIKESHI, RNF26, NR1H3, LYPLAL1, PPP1R3D, TCEAL8, MEN1, ASCC1, RAP2B, RPTOR, FAM20C, DHFR, COMMD3, ANKRD27, RPUSD3, OXSM, PIN4, USP18, POLR3B, HEMK2, ITPKB, FZD4, DENND10P1, RMI2,
NAIP, TFB1M, EHD3, ABTB3, TNFRSF1A, HORMAD1, METTL25, STEAP2, BMPR2, DHFR2, ARV1, ITGB4, SKP2, WDR24, CLDN23, SPACA9, DMAC1, SGF29, GTF3A, JRKL, ZFP14, USP41P, COQ5, RMDN1, LGSN,
ACOXL, PLXND1, PIK3C2B, SNX33, RCCD1, HEATR5A, SCRN3, PRAG1, MRPS25, TRIM66, DENND10, MAVS, SLX4, GPR135, ZBTB47, HEATR3, TSEN2, P3H4
